Gene-disease associations from all sources, text mining included, DisGeNET
Organism: Homo sapiens
Each line gives the genes, then the name.

GALE, GALK1, GALT, SLC25A13 -> Hypergalactosemia
RET, SPRY2 -> Hyperganglionosis
MCOLN1 -> Hypergastrinemia
ASL, ASS1, OTC, SLC7A7, NAGS -> Hyperglutaminemia
AMT, GCSH, GLDC -> Hyperglycinemia, Nonketotic, Type I
AMT, GCSH, GLDC -> Hyperglycinemia, Nonketotic, Type II
AMT, GCSH, GLDC -> Hyperglycinemia, Nonketotic, Type III
GCSH, GLDC -> Hyperglycinemia, Transient Neonatal
BRD2, CD38, FSHR -> Hypergonadotropic amenorrhea
PML, PRAM1 -> Hypergranular promyelocytic leukemia
CD40 -> Hyperimmunoglobulin Syndrome
HADH -> Hyperinsulinemic Hypoglycemia, Familial, 4
INSR -> Hyperinsulinemic Hypoglycemia, Familial, 5
ABCC8, GCK, KCNJ11 -> Hyperinsulinemic hypoglycemia, familial, 1
KCNJ11, ABCC8, GCK -> Hyperinsulinemic hypoglycemia, familial, 2
GCK -> Hyperinsulinemic hypoglycemia, familial, 3
GLUD1, ABCC8, MTG1 -> Hyperinsulinemic hypoglycemia, familial, 6
SLC16A1 -> Hyperinsulinemic hypoglycemia, familial, 7
HNF1A -> Hyperinsulinism due to HNF1A deficiency
HNF4A -> Hyperinsulinism due to HNF4A deficiency
UCP2 -> Hyperinsulinism due to uncoupling protein 2 deficiency
CAV3 -> Hyperirritability
DLD -> Hyperisoleucinemia
SCN4A -> Hyperkalemic Periodic Paralysis Type 2
SCNN1G -> Hyperkalemic distal renal tubular acidosis
INVS -> Hyperkalemic metabolic acidosis
SCN4A, KCNE3, CLCN1, H19 -> Hyperkalemic periodic paralysis
KRT16, KRT6C, GJB2, KRT5, RHBDF2 -> Hyperkeratosis of the palms and soles and esophageal papillomas
FLT4 -> Hyperkeratosis over edematous areas
BRAF, MAP2K1, RIT1, SOS2, ARID1B -> Hyperkeratosis pilaris
SLURP1 -> Hyperkeratosis with erythema
RHBDF2 -> Hyperkeratosis, diffuse palmoplantar (tylosis)
COL17A1 -> Hyperkeratotic papule
DRD4 -> Hyperkinetic conduct disorder
DRD4 -> Hyperkinetic conduct disorder of childhood
ETV3, PMP22, PXMP2, EOS -> Hyperkyphosis
NCOR1 -> Hyperlaxity
BCAT2 -> Hyperleucine-Isoleucinemia
GLUD1, HADH -> Hyperleucinemia
CAT -> Hyperlipasaemia
